Organism: Danio rerio
Source: Gene Ontology annotations
Aspect: biological process
Evidence codes: IBA biological aspect of ancestor; IEA electronic annotation

Genes annotated directly (1):
- nup88 (nucleoporin 88): involved in, IEA; IBA

Genes annotated directly: involved in, IBA (5):
ran ltv1 npm1a npm1b xpo1a

GO term: ribosomal small subunit export from nucleus
The directed movement of a ribosomal small subunit from the nucleus into the cytoplasm.
Identifier: GO:0000056
Synonyms: ribosomal small subunit export from cell nucleus; ribosomal small subunit export out of nucleus; ribosomal small subunit transport from nucleus to cytoplasm; ribosomal small subunit-nucleus export
Parent terms: is a ribosomal subunit export from nucleus
